Organism: Gallus gallus
Source: Gene Ontology annotations
Aspect: biological process
Evidence codes: IEA electronic annotation

Genes annotated directly (1):
- A0A8V0ZSH6: involved in, IEA

GO term: behavioral response to nutrient
Any process that results in a change in the behavior of an organism as a result of a nutrient stimulus.
Identifier: GO:0051780
Synonyms: behavioural response to nutrient
Parent terms: is a behavior; part of response to nutrient
